# Androgen estrogene progesterone biosynthesis

Organism: Homo sapiens
Source: PANTHER Pathway, Enrichment Map gene sets

Genes (9):
CYP19A1 HSD17B1 HSD17B2 HSD17B3 HSD17B6 HSD17B7 LIPA SOAT1 SOAT2

Identifier: P02727
